microRNA set: anterior/posterior axis specification (GO:0009948)
Species: Rattus norvegicus
Database: miEAA, GO Annotations indirect mature

microRNAs (2):
rno-miR-200a-3p, rno-miR-21-5p
